# PMC6926129-mmc2.xlsx-mRNA Tx Vs PO DE DOWN-Unnamed 1

Organism: Homo sapiens
Source: Enrichr library Rummagene signatures
Set type: gene sets mined from supplementary tables of open-access papers
Resource: https://rummagene.com/

Labelled down (566):
HNRNPC PSG6 DDX42 MPRIP BCL2L11 AHCTF1 FLNB LIMK2 ZDHHC16 HSPA1A MED27 ATXN2L PDXK FAM219A TSC2 MAP1A LATS1 HOXD11 DEDD2 EPS8L1 SMARCA4 PEG10 LARP4 KIAA1217 FBLIM1
WDR20 DPP3 DACH1 PSG7 ZNF600 CLIP2 SLC26A11 RPS3A SIRAL2 THOC2 HOXB3 COL18A1 EDIL3 SDC1 PUM2 EIF5A AKT1S1 TCAF1 AGO1 KLF11 GMEB2 PRKY SUPT7L SLC16A2 USP11
NLGN2 TMEM230 LARP7 FANCI SUPT5H TBC1D24 KLF2 UBALD1 RC3H2 CDH24 MARS1 FAM222B UNCX RAPGEF3 MAP3K6 MARK4 GADD45B HNRNPCL1 NKIRAS2 KIF23 CHMP2A EPB41 CEACAM5 TMEM63B GAK
RECQL4 MMP10 ZNF804A BTN2A3P NSMF KIAA1191 NDE1 BASP1 PLAGL1 PPIG LRRC37B BANP ARHGAP17 CDKN1A ZBTB34 BRME1 DOC2A CAMKK2 KIF20A AHCYL2 BRPF3 TMEM101 EI24 GPR50 SH2B1
EIF4A3 MON2 XRCC6 GRIPAP1 CAMTA2 HOXA6 NCOA3 BAZ1A ZNF99 RABGGTA ENTR1 MMP15 SENP3 ZNF644 CCNL2 KANSL1 GPRC5A PES1 RNF208 NUPR1 DLG4 ADGRL2 DONSON MARK1 PPARD
NFKBIL1 MAN2C1 TP53BP1 SOX4 BROX NFE2L1 TSPAN4 PHF23 CEACAM6 MARF1 DDX3X PLIN3 SBK1 TNPO3 AKAP8L SUPT4H1 PABPC1 EYA2 RECQL SPATA20 MAN2A2 ZFP64 CD2BP2 ATRX FBRS
IRF3 ADGRB3 AKT2 SH3BP4 MYO9B FOXQ1 FN1 IRX4 ZNF281 RAB43 USP25 SOCS7 PHF6 PRR12 DIDO1 POGZ ZNF729 PCDH10 RPS8 TBC1D9B GCLC PTMS RBBP8 FAM20C HNRNPAB
POU3F3 ACIN1 ZMYM1 HAUS3 BECN1 LRRC37A PNKP RNF215 IRF2BPL GTPBP2 PISD SERINC2 SPHK2 ZHX1 GFRA1 HECTD2 ZNF880 NAP1L1 SLITRK3 CENPM SPTB EML4 PSMC5 USP31 RPL28
MYO18A BTBD7 FAM50B MRTFA GFI1 CEACAM7 LY6K GUCD1 CSNK1E UROS TNRC6A HOOK2 NOP2 SEC23A LEF1 RANBP10 COL6A2 SEPTIN2 ZNF208 ZFP36 DCAF5 AFDN MCFD2 GPS2 NFATC1
JAG2 NRM ZNF107 IRAK1 DDIT3 INTS11 CEP170B SETD4 TRRAP CTNND1 ZNF112 DPY19L3 AIF1L CHD1L SMAD5 REPIN1 NIN REV3L PPRC1 ASXL1 PBRM1 CBX8 RABEP2 KLC3 MYO5A
PLEKHH3 MEGF8 TFIP11 ITPK1 PPP1R12B EVI5 RNFT2 TENM1 TNPO1 AFF3 TCP1 PAICS DLX2 HAND2 MAP7 ZNF205 RELB AP2B1 DOC2B MEX3D PSG9 HERC2 BAHCC1 CCDC136 TPTEP2-CSNK1E
HAPSTR1 TSPYL2 GTF3C1 PRKX MSL1 RNASEK MAFB JUP CNTRL ARMC5 ALDH16A1 RIPOR1 PGM3 LRRC37A3 SIN3A ZNF493 PRKD2 MKNK2 FLNC CDK5RAP2 COPB1 SYNE1 HDAC7 BCOR GPHN
CD101 MYH14 NDEL1 COBL SMARCD1 UBC WRNIP1 MIB2 INHBA DNAJB1 LYAR PAXIP1 ADAR GOLGA4 UBFD1 UNC5B MID1IP1 INTS7 ZNF711 ELAC2 MCM7 MYO19 GLYR1 SEC31A DIP2A
RPS6KB1 TBX1 ID4 PLXNB2 PHLPP2 RIBC2 BTN2A1 TRIOBP RFNG MN1 NRBP1 ITGA9 GNA12 TMEM259 NUP98 CRAMP1 MYL6 SMARCA2 SMARCB1 FBXO38 WWC2 KIF26A SOX13 NUP50 SAFB
STXBP5 TAFA5 PSMD2 PDGFA CEACAM1 ARAP3 DMPK ANKRD50 EPB41L2 ZNF790 TNRC18 BTN2A2 CCDC88A NSD3 FAM13B PFKFB3 NTN3 MCM4 CYBC1 PML GOLGB1 NR1H2 MAP2K7 POLR3E NEO1
GAPDH RNF187 FDXR OBSCN IFFO1 PSG4 POLR2B RANBP3 HSPA2 NONO DYRK1B TRPS1 FLCN MAPT PLEC ACHE NR2F2 ORC4 DEPP1 TFAP2A CPT1B ABCA7 OTUD5 LINGO1 DNAJC4
ODF2 FLNA TRMT2A FIGNL1 IGFBP4 PLAUR SAMD4B RPS2 AGAP3 TRAPPC12 EYA3 UCHL1 VWA1 SEC13 SRRM2 PRAG1 TBC1D17 BRD8 MIER1 FOXG1 PSG3 DNM2 OTUD1 RAB11FIP3 ZC3H14
EEF1D HOXB6 GRB10 GNL3 GP1BB RIPK1 SLC38A12 AP3D1 ASNS CAST ERBIN ZNF91 MESP1 GCH1 LUC7L UBA52 DBN1 SOCS1 DSTYK MATR3 PCCA TTPAL RABL6 EPHB6 TPBG
STAU1 EMX2 TBX2 PPP1R26 AKAP13 WHAMM PANX2 PSG1 IER3 MDGA1 ZNF668 MAP3K3 LRATD1 KPNB1 EIF4G1 IRX2 PTMA IGF2BP3 GIPC1 YTHDF2 ACADVL CLGN DCUN1D4 SPINT1 SHROOM2
FOXC1 SYVN1 GOLM2 PABPC3 RPS7 SORCS1 DCUN1D5 FGFRL1 PRKCZ SDHA EZH2 RBBP6 NELFE TSC1 SOX11 PCDH9 VARS2 RPUSD1 MTRF1L IFNGR1 MCM3 BRCA1 HOXB4 BRPF1 EIF4G2
TYK2 HEXIM1 ABTB1 ZNF703 HNRNPCL4 HDLBP RABEP1 IGF2 PSG8 NRIP1 PHF10 CABIN1 TBC1D14 ITM2C TUBB4A HOXA5 PNPLA6 HNRNPCL2 ACTG1 TNIP1 CEP131 PIK3R2 SNX14 CS CDK4
PRRX2 GNAS USP48 EIF4A1 TLE3 MAPKAP1 DAG1 SEPTIN8 CCDC106 ANLN ATP6V1H DSP FNBP1 ABHD17C REV1 ZFAND5 NDRG4 RPS6KA4 STRADB KCNQ5 PLEKHA1 WIPI2 SLC26A6 RPS18 HIPK1
AKAP12 TCOF1 TINF2 BICRA TTLL4 CHD3 UBTF HOXD10 RFC2 LRRC37A2 EIF5AL1 MAPK7 MAP4K4 MMS19 NF2 USP3

Study: PMC6926129
